GO term: sphingolipid binding
Species: Arabidopsis thaliana
Database: Gene Ontology annotations
Description: Binding to a sphingolipid, a class of lipids containing the long-chain amine diol sphingosine or a closely related base (a sphingoid).
Identifier: GO:0046625
Parent terms: is a lipid binding
Child terms with annotated genes: ceramide binding (6)
Aspect: molecular function
Evidence codes: IDA direct assay

Genes annotated directly (1):
- TET8 (tetraspanin8): enables, IDA PMID:37950906

Further genes annotated to more specific terms (6):
ACD11, AT4G39670, GLTP1, GLTP2, GLTP3, NTMC2T4
